# HTR1A

Organism: Homo sapiens
Source: Harmonizome dataset Pathway Commons Protein-Protein Interactions
Set type: interacting protein
Association: protein-protein associations from low-throughput or high-throughput protein-protein interaction data
Measurement: association by data aggregation

5-hydroxytryptamine (serotonin) receptor 1A, G protein-coupled. This gene encodes a G protein-coupled receptor for 5-hydroxytryptamine (serotonin), and belongs to the 5-hydroxytryptamine receptor subfamily. Serotonin has been implicated in a number of physiologic processes and pathologic conditions. Inactivation of this gene in mice results in behavior consistent with an increased anxiety and stress response. Mutation in the promoter of this gene has been associated with menstrual cycle-dependent periodic fevers. [provided by RefSeq, Jun 2012] (NCBI Entrez Gene Database, 3350)

Genes (25):
- FGFR1 (fibroblast growth factor receptor 1)
- GABBR2 (gamma-aminobutyric acid type B receptor subunit 2)
- GNAI3 (G protein subunit alpha i3)
- GPR26 (G protein-coupled receptor 26)
- GRK1 (G protein-coupled receptor kinase 1)
- GRK2 (G protein-coupled receptor kinase 2)
- GRK3 (G protein-coupled receptor kinase 3)
- GRK4 (G protein-coupled receptor kinase 4)
- GRK5 (G protein-coupled receptor kinase 5)
- GRK6 (G protein-coupled receptor kinase 6)
- GRK7 (G protein-coupled receptor kinase 7)
- HTR1B (5-hydroxytryptamine receptor 1B)
- HTR1D (5-hydroxytryptamine receptor 1D)
- RHOA (ras homolog family member A)
- S1PR1 (sphingosine-1-phosphate receptor 1)
- S1PR3 (sphingosine-1-phosphate receptor 3)
- SNAP23 (synaptosome associated protein 23)
- SNAP25 (synaptosome associated protein 25)
- SNAP29 (synaptosome associated protein 29)
- STX3 (syntaxin 3)
- UBC (ubiquitin C)
- VAMP1 (vesicle associated membrane protein 1)
- VAMP2 (vesicle associated membrane protein 2)
- VAMP3 (vesicle associated membrane protein 3)
- VAMP8 (vesicle associated membrane protein 8)

Link: http://www.ncbi.nlm.nih.gov/gene/3350
